Organism: Homo sapiens
Source: Enrichr library Rummagene kinases
Set type: gene sets mined from supplementary tables of open-access papers
Resource: https://rummagene.com/

Genes (24):
- MAGEA2 (MAGE family member A2)
- ICMT (isoprenylcysteine carboxyl methyltransferase)
- RHBDL1 (rhomboid like 1)
- FAM216A (family with sequence similarity 216 member A)
- MAGEA9B (MAGE family member A9B)
- MAGEA8 (MAGE family member A8)
- SMS (spermine synthase)
- MAGEA9 (MAGE family member A9)
- MAGEA10 (MAGE family member A10)
- MAGEA11 (MAGE family member A11)
- MYL12B (myosin light chain 12B)
- NRG2 (neuregulin 2)
- MAGEA12 (MAGE family member A12)
- MAGEA4 (MAGE family member A4)
- MAGEA2B (MAGE family member A2B)
- SMPDL3B (sphingomyelin phosphodiesterase acid like 3B)
- MAGEA6 (MAGE family member A6)
- KCNB1 (potassium voltage-gated channel subfamily B member 1)
- METTL1 (methyltransferase 1, tRNA methylguanosine)
- SMYD5 (SMYD family member 5)
- CSTB (cystatin B)
- MAGEA3 (MAGE family member A3)
- MYL12A (myosin light chain 12A)
- MAGEA1 (MAGE family member A1)

Gene set: PMC8200445-JCSM-12-629-s002.xlsx-RET Vs disuse-Unnamed 29 RET
Study: PMC8200445
